calcium activated phospholipid scrambling
Rattus norvegicus, Gene Ontology annotations

The movement of a population of phospholipid molecules from one leaflet of the plasma membrane bilayer to the opposite leaflet as a result of a calcium stimulus.

Identifier: GO:0061588
Parent terms: is a plasma membrane phospholipid scrambling
Child terms with annotated genes: calcium activated phosphatidylserine scrambling (5); calcium activated phosphatidylcholine scrambling (6); calcium activated galactosylceramide scrambling (5)
Aspect: biological process
Evidence codes: IBA biological aspect of ancestor; IDA direct assay; IGI genetic interaction; IMP mutant phenotype; ISO sequence orthology

Genes annotated directly (4):
- Ano6 (anoctamin 6): acts upstream of or within, ISO
- Ano7 (anoctamin 7): involved in, IBA
- Stxbp1 (syntaxin binding protein 1): involved in, IGI with RGDID:3803 PMID:22810233
- Syt1 (synaptotagmin 1): involved in, IMP PMID:21610074; IDA PMID:22229667

Further genes annotated to more specific terms (4):
Ano9 Plscr4 Ano4 Ano3
